# PD091291

Organism: Homo sapiens
Source: Probes & Drugs

Targets (4):
- OPRM1 (opioid receptor mu 1): cellular pActivity 6.14
- OPRL1 (opioid related nociceptin receptor 1): biochemical pActivity 7.59; cellular pActivity 7.58
- OPRK1 (opioid receptor kappa 1): cellular pActivity 5.74
- OPRD1 (opioid receptor delta 1): cellular pActivity 4.54
